Phenotype: normal Dsc complex assembly
Species: Schizosaccharomyces pombe
Database: PomBase single-locus phenotype annotations
Description: A cellular process phenotype observed in the vegetative growth phase of the life cycle in which Dsc E3 ubiquitin ligase complex assembly is normal (i.e. indistinguishable from wild type).
Identifier: FYPO:0002448
Synonyms: normal Dsc complex assembly during vegetative growth; normal Dsc E3 ubiquitin ligase assembly
Parent terms: is a normal protein complex assembly during vegetative growth

Genes whose perturbation gives this phenotype (4):
- ubc4 (ubiquitin-conjugating enzyme Ubc4): ubc4-P61S (amino_acid_mutation, Not assayed or wild type, Western blot assay) PMID:25918164
- mga2 (IPT/TIG ankyrin repeat-containing transcription regulator): mga2delta (deletion, Co-immunoprecipitation experiment) PMID:28202541
- dsc1 (ubiquitin-protein ligase E3): dsc1-C634A (amino_acid_mutation, Not assayed or wild type, Western blot assay) PMID:25918164; dsc1-L675D (amino_acid_mutation, Not assayed or wild type, Western blot assay) PMID:25918164; dsc1-1 (partial_amino_acid_deletion, Not assayed or wild type, Western blot assay) PMID:25918164
- dsc2 (Dsc E3 ligase complex subunit Dsc2): dsc2-UBAtruncation (partial_amino_acid_deletion, Not assayed or wild type, Co-immunoprecipitation experiment) PMID:23760507
